Organism: Mus musculus
Source: Enrichr library ENCODE Histone Modifications 2015
Set type: genes marked by a histone modification in a cell type, from ChIP-seq
Resource: http://genome.ucsc.edu/ENCODE/downloads.html

Genes (2000):
1500015L24Rik, 1600020E01Rik, 1700001G17Rik, 1700003M07Rik, 1700012B09Rik, 1700012D01Rik, 1700022H16Rik, 1700030J22Rik, 1700030K09Rik, 1700045H11Rik, 1700064M15Rik, 1700113A16Rik, 1810009A15Rik, 1810014B01Rik, 1810024B03Rik, 1810030O07Rik, 1810034E14Rik, 1810044D09Rik, 2210016L21Rik, 2210416O15Rik, 2310009B15Rik, 2310011J03Rik, 2310030G06Rik, 2310034G01Rik, 2310043L19Rik,
2610035D17Rik, 2610037D02Rik, 2610318N02Rik, 2810021J22Rik, 2810405F15Rik, 2900041M22Rik, 2900076A07Rik, 3010001F23Rik, 3300002I08Rik, 4833419F23Rik, 4930412C18Rik, 4930444M15Rik, 4930449E01Rik, 4930520O04Rik, 4930554C24Rik, 4930563E22Rik, 4930593A02Rik, 4930599N23Rik, 4931414P19Rik, 4933404O12Rik, 4933412O06Rik, 4933427E11Rik, 4933431E20Rik, 4933439C10Rik, 5730408K05Rik,
5730409E04Rik, 5830428M24Rik, 6230400D17Rik, 6330418K02Rik, 6430571L13Rik, 8430423G03Rik, 9130401M01Rik, 9230116N13Rik, 9330159M07Rik, 9430037G07Rik, 9530052E02Rik, 9530082P21Rik, A230028O05Rik, A330069E16Rik, A330076H08Rik, A530046M15Rik, A630023A22Rik, A630089N07Rik, A730020E08Rik, A930005H10Rik, A930012L18Rik, A930024E05Rik, Aadat, Aatf, Abca3,
Abca5, Abcb4, Abcc10, Abcd2, Abhd6, Abhd8, Abl2, Ablim2, Abraxas1, Accs, Ace, Acer2, Acot12, Acot6, Acox3, Acsf2, Acsf3, Acss1, Actr3b, Acvr1c, Acy1, Acy3, Acyp2, Adam12, Adam5,
Adamts10, Adamtsl3, Adamtsl4, Adat2, Adcy9, Adgra1, Adi1, Adra1b, Adra1d, Afap1, Afg3l1, Afmid, Agk, Ago1, Agpat3, AI317395, AI467606, AI836003, AI987944, AK129341, Akain1, Akr1b7, Akr1c14, Aldh1a3, Aldh3a2,
Aldh3b1, Aldh6a1, Alg8, Alkbh3os1, Alkbh8, Alox5ap, Ankef1, Ankle1, Ankrd13d, Ankrd29, Antkmt, Aox1, Ap1s3, Ap3m1, Ap3s2, Ap5b1, Apba1, Apex1, Hap1, Aph1b, Apmap, Apobec1, Apol10b, Appl2, Aqp11, Aqp5,
Arap1, Arhgap26, Arhgef4, Arhgef6, Arl4a, Arl4d, Arl6, Armc2, Armc5, Armc7, Armc9, Armcx5, Arnt2, Arpc1a, Arpin, Arrb2, Arrdc1, Arvcf, Asb1, Asb10, Asb13, Asb15, Ascl4, Ascl5, Asic1, Asphd1,
Aspscr1, Ass1, Atad2, Ate1, Atf3, Atg10, Atg101, Atg13, Atg5, Atp10d, Atp1a1, Atp23, Atp5pb, Atp6v1c2, Atp6v1h, Atp7b, Atp8b5, Atp9b, Rad54l, Atxn1, Atxn7l2, AU041133, AV051173, Aven, AW046200,
AW146154, AW209491, B3galnt1, B3galt4, B3gnt8, B4galnt2, B4galnt3, B4galt1, B4galt4, Bambi-ps1, Bbs5, BC017158, BC025920, BC026590, BC037034, BC039966, BC049715, BC049762, BC052040, BC056474, Bche, Bcl2l12, Bco2, Bik, Blnk,
Blvra, Bmper, Bnip1, Bola1, Brca2, Brix1, Brms1l, Btbd10, Btbd19, Btbd2, Btc, Bud23, Bysl, Bzw2, C1ra, C2cd4c, C530005A16Rik, C8g, C920009B18Rik, C920021L13Rik, Cabyr, Cacnb4, Cage1, Calcoco1, Calhm2,
Calml4, Calr3, Camkk2, Camta2, Capg, Card10, Carhsp1, Caskin1, Caskin2, Castor2, Cbr1, Cbr2, Cbx2, Cbx7, Cby1, Cc2d1a, Cc2d1b, Cc2d2a, Ccdc102a, Ccdc127, Ccdc15, Ccdc150, Ccdc167, Ccdc181, Ccdc28b,
Ccdc30, Ccdc32, Ccdc39, Ccdc40, Ccdc62, Ccdc71l, Ccdc8, Ccdc83, Ccdc89, Ccdc9, Ccdc93, Ccn5, Ccne2, Ccnj, Ccnjl, Ccsap, Cd1d1, Cd2bp2, Cd46, Cd55, Cd80, Cd82, Cda, Cdc14a, Cdc14b,
Cdc42ep5, Cdc45, Cdc6, Cdca3, Cdh24, Cdhr1, Cdk15, Cdk20, Cdk5, Cdk5r2, Cdk5rap1, Cdkl1, Cdkl2, Cdkl5, Cdpf1, Cdt1, Cebpzos, Celf5, Cenpa, Cenph, Cenpn, Cep112, Cep131, Cep19, Cep41,
Cfap210, Cfap276, Cfap299, Cfap300, Cfap44, Cfap57, Cfap58, Cfap74, Cfdp1, Cgn, Cgnl1, Cgref1, Ch25h, Chac2, Champ1, Chchd2l2, Chek1, Chmp1b2, Chrnb1, Churc1, Cib2, Cimip6, Cish, Cited1, Cks1b,
Clcn7, Cldn23, Clec1a, Clic5, Clip3, Clk1, Clk3, Clmb, Clp1, Clstn3, Cltb, Cmbl, Cmtr2, Cnih2, Cnih3, Cnksr1, Cnpy4, Cntnap4, Cog1, Col16a1, Col3a1, Col6a3, Col7a1, Colq, Commd10,
Commd2, Commd4, Commd5, Coq3, Coq5, Cox15, Cox7a1, Coxfa4, Coxfa4l3, Cpe, Cplane2, Cpm, Cpne1, Cpne2, Cpsf3, Cpz, Crnkl1, Cryab, Cryl1, Cryzl1, Csf1, Cstad, Cstpp1, Ctbs, Scp2,
Ctf1, Ctnna3, Ctns, Ctsc, Ctsf, Ctxn2, Cuedc2, Cutc, Cxcl10, Cxcl5, Cxcr4, Cyb561, Cyb561a3, CYHR1, Ahrr, Cyp2j9, Cyp2u1, Cyp4f13, Cyp4v3, Cystm1, Czib, D030025P21Rik, D030028A08Rik, D330050G23Rik, D630045J12Rik,
D930007P13Rik, Dbt, Dclk2, Dclre1c, Dcps, Dctpp1, Dcun1d2, Dcxr, Ddb2, Ddx19a, Ddx23, Ddx60, Decr1, Decr2, Dedd2, Def6, Dema1, Dennd10, Dennd3, Dennd4a, Dennd6b, Depdc5, Dgat2, Dgka, Dgkb,
Dgkh, Dhcr7, Cit, Dhodh, Dhps, Dhrs3, Dhrs4, Dhrs7, Dhrs7b, Dhtkd1, Dhx32, Dhx34, Dhx40, Dhx57, Dhx58, Dio2, Dipk1b, Diras2, Dis3l2, Disp2, Dixdc1, Dlec1, Dlg1, Dlg3, Dlg5,
Dmac2, Dmp1, Dna2, Dnaaf3, Dnah11, Dnajc1, Dnajc12, Dnajc18, Dnajc7, Dnali1, Dnase1l1, Dnm1l, Dock8, Dpagt1, Dpf3, Dram1, Drc11, Drc2, Dtd1, Dtx3l, Duoxa2, Dusp18, Dusp22, Dusp23, Dusp28,
Dusp4, Dusp9, Dync2h1, Dync2i2, Dynlrb2, Dynlt1b, Dynlt2b, E030030I06Rik, E130018N17Rik, E230016K23Rik, E2f3, E2f7, E330013P04Rik, E530011L22Rik, Ebf1, Ebp, Ebpl, Ech1, Echdc1, Echdc2, Echdc3, Eci1, Eci2, Ecm2, Ect2l,
Eef1akmt2, Eef1b2, Eefsec, Efcab11, Efcab7, Efhb, Efhd1, Efnb2, Eftud2, Egflam, Ehhadh, Eif2b1, Eif2s1, Eif3l, Eif4a2, Eif4e, Eif4e3, Elac2, Elf4, Elmod3, Elovl7, Elp1, Emc3, Emc4, Emc9,
Emilin2, Emp1, En1, Endov, Enkur, Eno4, Enox1, Enpep, Enpp2, Entpd4, Entrep1, Epb41l3, Epha3, Epha4, Epn1, Erap1, Ercc1, Ercc3, Erg28, Ergic3, Erich6, Espl1, Etfb, Etv6, Exd2,
Exo5, Exoc3l4, Exosc3, Exosc4, Extl2, F420014N23Rik, F930015N05Rik, Faap24, Fabp3, Fabp5, Fadd, Fahd2a, Fam110c, Fam111a, Fam124a, Fam131b, Fam167a, Fam171a2, Fam174c, Fam221b, Fam241b, Fam32a, Fam50a, Fam81a, Fancc,
Fanci, Fancl, Fancm, Fank1, Farp2, Farsb, Fastkd2, Fbln7, Fbxl16, Fbxl17, Fbxl6, Fbxl8, Fbxo4, Fbxo43, Fbxo44, Fbxw10, Fbxw8, Fcrlb, Ferry3, Fgd4, Fgf1, Fgf11, Fgf2, Fgf5, Fgfbp3,
Fgfr3, Fgl2, Fig4, Fign, Fignl1, Firre, Fkbp14, Fkbp1b, Fkbp7, Flcn, Flvcr2, Fmnl3, Fndc4, Foxc1, Foxl2os, Foxred2, Frat2, Frmd5, Frzb, Ftx, FUT10, Fut4, Fuz, Fzd9, G530011O06Rik,
Gabarapl2, Gabbr1, Galnt1, Galnt4, Gamt, Gapvd1, Garem2, Garin1b, Gata2, Gatd3a, Gatm, Gba1, Gbp2, Gbp5, Gbp7, Gch1, Gchfr, Gcnt2, Gdpd1, Gem, Gemin2, Gemin6, Gfod2, Gfra2, Ggact,
Ggct, Ggt7, Ggta1, Gins1, Gins2, Gja3, Gja4, Glb1l, Glis1, Glt8d2, Gm10033, Gm10373, Gm10432, Gm10494, Gm10658, Gm10778, Gm11992, Gm12522, Gm13031, Gm14137, Gm14207, Gm15408, Gm15612, Gm16062, Gm16386,
Gm16677, Gm16833, Gm16853, Gm16861, Gm16894, Gm19619, Gm1976, Gm20337, Gm20758, Gm2109, Gm3604, Gm3646, Gm4371, Gm4861, Gm5069, Gm5089, Gm5113, Gm5122, Gm5124, Gm6034, Gm6225, Gm6498, Gm829, Gm9920, Gmds,
Gmip, Gmpr2, Gna14, Gnaz, Gne, Gng11, Gng4, Gng8, Golph3l, Gon4l, Gosr2, Got2, Gpalpp1, Gpat3, Gpatch3, Gpatch4, Gpc5, Gphr, Gpn2, Gpr146, Gpr157, Gpr20, Gpr37, Gpr75, Gprasp1,
Gprasp3, Gprin3, Gps2, Grb14, Greb1l, Grik2, Grik4, Grin1os, Grip1, Gripap1, Grn, Grwd1, Gse1, Gstm1, Gstm5, Gstm7, Gsto1, Gsto2, Gstp1, Gtf2h3, Gtpbp10, Gtse1, Gusb, Gsr, H1f1,
H1f10, H2-K2, H2-Q4, H2ac11, H2ac12, H2ac13, H2ac22, H2ac7, H2ac8, H2bc11, H2bc12, H2bc13, H2bc18, H2bc22, H2bc27, H2bc3, H2bc6, H2bc7, H2bc8, H4c14, H4c16, Hacd4, Hadhb, Hapln4, Hars1,
Hars2, Hat1, Haus5, Haus6, Havcr2, Ppox, Hddc3, Hdhd3, Hdhd5, Heatr1, Helq, Hemk1, Hes2, Hes6, Hexb, Hexd, Hibch, Hirip3, Hnrnpul2, Hoga1, Homer3, Hpdl, Hps1, Hps3, Hps6,
Hpse, Hrh3, Hs3st1, Hsbp1, Hsd11b2, Hsd17b11, Hsdl2, Hsf4, Hspa12b, Hspa1l, Hus1, Hyi, Ica1l, Icosl, Id4, Idh3b, Idi1, Idua, Ier3, Ier5l, Iffo1, Ifi203, Ifi204, Ifi211, Ifi27,
Ifi44l, Ifit1, Ifit1bl2, Ifitm10, Ifitm6, Ifitm7, Ift172, Ift22, Ift38, Ift56, Ift70a1, Ift74, Ift81, Iftap, Igsf9, Ikzf2, Il11ra1, Il15, Il1r1, Il6ra, Inca1, Inhbb, Inka1, Ints6l, Ipp,
Iqcb1, Iqcg, Iqch, Iqgap2, Irak4, Irf3, Irf5, Irf9, Isg15, Isl2, Ism1, Isoc2b, Isy1, Isyna1, Itga1, Itga8, Itgb1bp1, Itgb6, Itpa, Itpka, Itpr1, Ivd, Jade2, Jak3, Jmjd1c,
Jmjd7, Jmjd8, Jrk, Kank1, Kash5, Kat8, Katnal2, Kcnab1, Kcnab2, Kcnh1, Kcnh2, Kcnh6, Kcnj2, Kcnn1, Kcnn4, Kdm8, Keap1, Kif17, Kif19a, Kif1a, Kif20a, Kif5a, Kif5c, Kif6, Kitl,
Klc3, Klc4, Klf8, Klhdc8b, Klhl1, Klhl17, Klhl24, Klhl32, Klhl36, Kmt5a, Kmt5b, Kntc1, Kptn, Kyat1, Lactb, Lamb3, Lamtor4, Lamtor5, Lancl1, Larp6, Lekr1, Letm2, Lgals1, Lgals12, Lgals2,
Lgals3bp, Lgals9, Lgalsl, Lgr6, Lhfpl7, Lhpp, Lhx2, Lhx4, Lima1, Lims2, Lipt1, Llgl2, Llph, Lman2l, Lmbrd1, Lmf1, Lmnb2, Lmo7, Lonrf3, Loxl1, Loxl4, Lpar2, Lrfn4, Lrguk, Lrp11,
Lrrc14, Lrrc23, Lrrc27, Lrrc45, Lrrc49, Lrrc4c, Lrrc61, Lrrc73, Lrrn4cl, Lrrtm3, Lrsam1, Lsm3, Lsm5, Lsm6, Lsm7, Ltbr, Lyplal1, Lyrm2, Lyrm9, Lysmd2, Mab21l3, Macrod1, Mad2l2, Madd, Malat1,
Man2b1, Man2b2, Man2c1, Manba, Manea, Maoa, Map1a, Map3k12, Map3k9, Map9, Mapk12, Mapk15, Mapk8ip3, Mapkapk3, Marchf11, Marveld1, Matcap2, Matn2, Matn3, Lpcat4, Mc5r, Mccc1os, Mcm10, Mcm2, Mcm7,
Mcm9, Me3, Meak7, Med20, Medag, Mef2b, Mef2c, Meis2, Meis3, Meox1, Mertk, Metap1d, Mettl1, Mettl13, Mettl24, Mettl26, Mettl5, Mfhas1, Mfsd2a, Mfsd2b, Mgarp, Mgat5, Mgme1, Mgst2, Micos10,
Mipol1, Mir1192, Mir1199, Mir125b-1, Mir132, Mir152, Mir1895, Mir1904, Mir191, Mir1941, Mir1956, Mir212, Mir219a-1, Mir3091, Mir3092, Mir330, Mir344, Mir344-2, Mir344b, Mir423, Mir5100, Mir5136, Mir675, Mir695, Mis18a,
Mitf, Mks1, Mlf1, Mllt10, Mlx, Mmp16, Mmp19, Mmp28, Mndal, Mocs2, Mok, Morn4, Morn5, Mpdu1, Mpdz, Mphosph9, Mpst, Mpv17, Mrgbp, Mrgpre, Mrgprf, Mri1, Mrm2, Mroh1, Mrpl11,
Mrpl24, Mrpl37, Mrpl44, Mrpl52, Mrpl53, Mrpl54, Mrps16, Mrps18c, Mrps2, Mrps5, Ms4a10, Msantd3, Msrb2, Msrb3, Mst1r, Msx3, Mtcl3, Mterf4, Mtfr2, Mtif2, Mto1, Mttp, Mtus1, Mtx2, Mul1,
Mvb12b, Mx1, Mxd3, Mycn, Myef2, Myl12b, Myl9, Mylk, Myo19, Nmi, Myzap, Mzt2, Naa20, Naaa, Nadk, Naif1, Nap1l3, Nasp, Nat9, Nav3, Nbeal2, Ncam2, Ncaph, Nckap5, Ndnf,
Ndrg2, Ndufa12, Ndufaf1, Ndufs1, Ndufs2, Nebl, Nectin1, Nedd1, Nedd8, Nedd9, Nek2, Nek3, Nenf, Neurl1b, Nexn, Nhlrc1, Nhlrc3, Nhsl1, Nhsl2, Nicn1, Nipa1, Nipal3, Nipsnap1, Nit2, Nmb,
Nmbr, Nme2, Nme3, Nme4, Nmnat2, Nmral1, Nmrk1, Nnmt, Nod1, Nol12, Nol3, Nop2, Nos1ap, Nos2, Notum, Nphp1, Npr1, Npr2, Npr3, Nptx1, Nr4a1, Tec, Nradd, Nrgn, Nrm,
Nsl1, Nsmce4a, Nsun2, Nsun3, Nsun7, Nt5c, Nt5c3b, Nt5e, Nt5m, Ntf5, Nudt16, Nudt18, Nudt22, Nufip1, Nupr2, Lnpk, Nusap1, Nxf3, Nxpe3, Nxph4, Nxt1, Nxt2, Oas1b, Oas1c, Oasl1, Obscn,
Ocel1, Odad3, Odad4, Ogdhl, Ogfod3, Ola1, Onecut3, Oplah, Opn3, Ormdl3, Os9, Osbpl6, Oscp1, Osgep, Ostf1, Otulinl, Oxsm, P2ry1, P4htm, Pacrgl, Pacs1, Pafah2, Paics, Pak3, Pak6,
Paox, Papss2, Paqr7, Pard3b, Pard6b, Parp14, Parp16, Parp4, Parp8, Patj, Pbx4, Pcdh17, Pcdhb12, Pcdhb17, Pclo, Pcsk1, Pcsk7, Pdcd2, Pdcl, Pde1a, Pde1b, Pde4dip, Pdf, Pdk2, Pdxk-ps,
Pear1, Pecr, Peli3, Pex10, Pex11a, Pex11g, Pex12, Pex16, Pex3, Pfdn6, Pfkfb3, Pgap2, Pgap3, Pgm2l1, Pgm3, Pgpep1l, Phf19, Phf21a, Phlda2, Phldb3, Phospho1, Phospho2, Phtf1, Phtf1os, Phykpl,
Pias3, Pick1, Pierce1, Pigh, Pigk, Pigt, Pigw, Pigx, Pik3r4, Pim2, Pink1, Pinx1, Pip5k1b, Pisd, Pisd-ps1, Pisd-ps2, Pisd-ps3, Pkd2l2, Pla1a, Pla2g7, Plagl1, Plaur, Plcl1, Plcxd2, Plcxd3,
Pld2, Plekhb2, Plekhm3, Plgrkt, Plod1, Plpp5, Plpp6, Ccn3, Pnisr, Pnma8b, Pno1, Pnp, Pnpla7, Poc1a, Podn, Podxl, Pogk, Polg2, Poli, Poll, Polm, Polq, Polr1a, Polr1b, Polr1c,
Polr2f, Polr2k, Polr3b, Polr3f, Polrmt, Pomgnt2, Pomt1, Pop5, Pop7, Pou2af3, Ppara, Pparg, Ppargc1b, Ppat, Ppcs, Ppdpf, Ppfia2, Ppil1, Ppil2, Ppm1b, Ppm1j, Ppm1m, Ppp1r14c, Ppp1r1b, Ppp1r42,
Ppp2r1b, Ppt1, Prdm1, Prepl, Prim2, Prkag2, Prkch, Prkg2, Prkn, Prkra, Procr, Prodh, Prokr1, Prorp, Prorsd1, Proser2, Prpf3, Prpf31, Prpf40b, Prpf6, Prps1l3, Prr16, Prrx1, Prss12, Prtg,
Prxl2a, Psmb8, Psmc5, Psmd7, Psme1, Psmf1, Psrc1, Ptch2, Ptges3l, Ptgr1, Ptgs2, Ptpn18, Ptpn22, Ptrh1, Pttg1, Pus3, Pus7l, Pvr, Pxylp1, Pycr1, Pyroxd2, Qars1, Qrfp, Qtrt1, Rab13,
Rab27a, Rab31, Rab36, Rab3d, Rab6b, Rabepk, Rabggta, Rac3, Rad1, Rad51c, Rad54b, Radx, Ralgapa1, Ramacl, Ramp2, Ranbp3l, Rapgef3, Rarb, Rassf2, Rbak, Rbl1, Rbm11, Rbm12, Rbm20, Rbm22,
Rbm43, Rcan2, Rcl1, Rcor2, Rcsd1, Rell2, Reps2, Rexo4, Rgl2, Rgl3, Rgs10, Rgs4, Rgs7, Rhbg, Rhpn2, Rims2, Riok1, Rmnd5b, Rnaseh2a, Rnasel, Rnf113a2, Rnf14, Rnf144b, Rnf146, Rnf150,
Rnf182, Rnf214, Rnls, Rnu11, Rnu12, Robo2, Rpap3, Rpl24, Rpl3, Rpl37a, Rpl41, Rpp30, Rps21, Rps23rg1, Rps4x, Rps6ka4, Rps6kc1, Rpusd3, Rrm2, Rrn3, Rrp36, Rsad1, Rsad2, Rsph4a, Rsph9,
Rtl8a, Rtn4rl1, Rtp4, Rttn, Rundc1, Runx3, Rwdd2a, Rwdd2b, Ryr1, S100a11, S100a4, S1pr5, Samd12, Samd9l, Sarm1, Scamp1, Scaper, Scarna13, Scarna2, Scly, Sco2, Sdad1, Sdf2l1, Sdha, Sdhaf1,
Sec16b, Sec23b, Sec24a, Sec62, Secisbp2, Selenbp1, Selenof, Selenop, Sema3c, Sema3g, Sema4g, Sema6b, Senp6, Sepsecs, Septin3, Serf1, Sergef, Serhl, Serinc1, Serinc3, Serpina6, Serpinb2, Serpini1, Sertad4b, Sestd1,
Setmar, Sp5, Sfxn4, Sgsh, Sgsm2, Sh2d3c, Shc4, Shisa4, Shisal2b, Shq1, Shroom1, Sim2, Sin3a, Sirt4, Skic3, Slc12a9, Slc13a5, Slc16a12, Slc16a13, Slc16a14, Slc16a9, Slc17a5, Slc25a14, Slc25a43, Slc26a11,
Slc26a7, Slc27a3, Slc2a13, Slc2a8, Slc30a3, Slc30a7, Slc33a2, Slc35d2, Nat2, Slc38a12, Sat2, Slc38a9, Slc39a1, Slc41a2, Slc46a1, Slc4a11, Slc52a2, Slc60a1, Slc66a2, Slc68a1, Slc7a4, Slc9d1, Slfn9, Smagp, Smarce1,
Smc2, Smim20, Smkr1-ps, Smpd2, Smpd5, Smpdl3b, Smyd2, Snai3, Snapc5, Sned1, Snf8, Snora3, Snora33, Snora44, Snora52, Snora64, Snora68, Snora70, Snora7a, Snord12, Snord34, Snord35a, Snord45b, Snord73b, Snrnp200,
Snrpb2, Snrpc, Snrpd2, Snx12, Snx15, Snx21, Soat1, Sord, Spag1, Spata13, Spata18, Spata4, Spata6l, Spata7, Spats1, Spdl1, Spdya, Spef1, Spire2, Spn, Sppl2b, Spry1, Spsb4, Sqor, Srpk1,
Srprb, Ssh2, St3gal6, St8sia4, Stac3, Stam2, Stat2, Stat5a, Stk16, Stk35, Stkld1, Stmnd1, Ston2, Stox1, STRA13, Strn4, Stx16, Stx17, Stx5a, Stx8, Stxbp2, Suclg2, Suox, Surf1, Surf2,
Suv39h2, Syk, Syngr1, Syngr3, Syngr4, Syt17, Syt7, Szrd1, T2, Taf11, Taf1c, Taf2, Tagln, Tagln2, Tap1, Tapbpl, Tars2, Tas1r1, Tatdn3, Tbc1d12, Tbc1d16, Tbc1d2, Tbc1d22a, Tbc1d24, Tbc1d25,
Tbc1d32, Tbrg3, Tbx18, Tbx2, Tcaf2, Tcea2, Tceal1, Tcf25, Tcf4, Tcf7l2, Tcn2, Tctn2, Tdrkh, Tecrl, Tefm, Terc, Tex9, Tfam, Tfpt, Tgfa, Tgm5, Thbs3, Thg1l, Thnsl1, Thoc1,
Thsd1, Tifa, Tigd3, Timcc, Timm22, Tinagl1, Tk1, Tk2, Tlcd1, Tll1, Tlr3, Tmco4, Tmed1, Tmed3, Tmem106a, Tmem106c, Tmem117, Tmem121b, Tmem141, Tmem160, Tmem169, Tmem185b, Tmem192, Tmem242, Tmem258,
Tmem267, Tmem44, Tmem47, Tmem50b, Tmem67, Tmem69, Tmem71, Tmem8b, Tmem9, Tmub1, Tnfaip6, Tnfaip8, Tnfaip8l1, Tnfrsf10b, Tnfrsf13c, Tnfrsf14, Tnfrsf22, Tnfsf10, Tnfsf18, Tnrc6b, Tonsl, Top1mt, Top6bl, Topors, Tph1,
Tradd, Traip, Tram1l1, Trex1, Trim12c, Trim14, Trim16, Trim2, Trim46, Trim54, Trim62, Trim67, Trim68, Trir, Trmt10a, Trmt10b, Trmt61a, Trnau1ap, Troap, Trp53, Trpc2, Trpt1, Tsc22d3, Tsen2, Tspan2,
Tspan33, Ttc21b, Ttc27, Ttc8, Ttc9c, Ttf2, Ttll13, Tuba1a, Tubb2b, Tubb3, Tut1, Tvp23a, Twf2, Txlnb, Txndc12, Tyk2, Tyw1, Uba7, Ube2l6, Ube2ql1, Ube2t, Ube2v2, Ubl5, Ubl7, Ubxn11,
Ubxn8, Ufd1, Ufsp2, Uggt2, Ulk4, Unc5c, Uqcc6, Uri1, Ush1g, Usp18, Usp49, Vars1, Vars2, Vaultrc5, Vill, Vipr2, Vps16, Vps25, Vps28, Vps35l, Vps37d, Vps41, Vrk2, Vsnl1, Vti1a,
Vwa1, Wars2, Washc1, Wbp1, Wdr13, Wdr31, Wdr35, Wdr37, Wdr46, Wdr55, Wdr6, Wdr62, Wdr7, Wdr73, Wdr74, Wdr83, Wdr90, Wdr93, Wdsub1, Whamm, Wif1, Wnk4, Wnt2, Wnt7b, Wwc1,
Wwox, Xkr5, Xpa, Xpc, Xpnpep2, Xrra1, Yipf3, Yipf7, Yju2, Ypel1, Zbp1, Zbtb1, Zbtb24, Zbtb40, Zbtb45, Zbtb46, Zbtb6, Zbtb7c, Zbtb8a, Zbtb8os, Zc3h7b, Zc3h8, Zcchc9, Zdhhc24, Zdhhc6,
Zfat, Zfhx2, Zfp1, Zfp1006, Zfp1008, Zfp108, Zfp109, Zfp110, Zfp111, Zfp13, Zfp133-ps, Zfp146, Zfp169, Zfp174, Zfp2, Zfp229, Zfp235, Zfp239, Zfp27, Zfp280c, Zfp282, Zfp30, Zfp300, Zfp354b, Zfp382,
Zfp389, Zfp39, Zfp423, Zfp426, Zfp428, Zfp429, Zfp442, Zfp455, Zfp456, Zfp457, Zfp458, Zfp493, Zfp512b, Zfp532, Zfp551, Zfp558, Zfp579, Zfp593, Zfp595, Zfp597, Zfp599, Zfp607a, Zfp619, Zfp629, Zfp644,
Zfp661, Zfp667, Zfp688, Zfp69, Zfp707, Zfp747, Zfp759, Zfp763, Zfp780b, Zfp781a, Zfp788, Zfp790, Zfp808, Zfp827, Zfp850, Zfp865, Zfp868, Zfp873, Zfp874b, Zfp93, Zfp934, Zfp937, Zfp939, Zfp94, Zfp940,
Zfp946, Zfp947, Zfp949, Zfp952, Zfp953, Zfp956, Zfp974, Zfp975, Zfpm2, Zkscan16, Zmym1, Zmym3, Zmynd10, Zmynd11, Zng1, Znhit1, Znrd2, Zpr1, Zranb3, Zswim2, Zswim5, Zup1

Gene set: H3K4me2 myocyte mm9
